GO term: mitochondrial RNA surveillance
Species: Mus musculus
Database: Gene Ontology annotations
Description: The set of processes involved in identifying and degrading defective or aberrant RNAs that takes place in the mitochondrion.
Identifier: GO:2000827
Synonyms: aberrant RNA catabolic process in mitochondria; aberrant RNA catabolic process in mitochondrion; RNA quality control in mitochondria; RNA quality control in mitochondrion; RNA surveillance in mitochondria
Parent terms: is a mitochondrial RNA catabolic process; is a cytoplasmic RNA surveillance
Child terms with annotated genes: mitochondrial ncRNA surveillance (1); mitochondrial mRNA surveillance (1)
Aspect: biological process
Evidence codes: IEA electronic annotation; ISO sequence orthology; ISS sequence or structural similarity

Genes annotated directly (2):
- Rexo2 (RNA exonuclease 2): involved in, ISS; IEA; ISO
- Supv3l1 (suppressor of var1, 3-like 1 (S. cerevisiae)): involved in, ISS; IEA; ISO
